# transdifferentiation

Organism: Xenopus laevis
Source: Gene Ontology annotations
Aspect: biological process
Evidence codes: ISS sequence or structural similarity

The conversion of a differentiated cell of one fate into a differentiated cell of another fate without first undergoing cell division or reversion to a more primitive or stem cell-like fate.

Genes annotated directly (1):
- insm1.L (insulinoma associated 1 L homeolog): acts upstream of or within, ISS

Identifier: GO:0060290
Parent terms: is a cell differentiation
